Organism: Homo sapiens
Source: Human Phenotype Ontology gene annotations

Genes with this phenotype in their diseases (1):
- EIF4A3 (eukaryotic translation initiation factor 4A3): Richieri Costa-Pereira syndrome (ORPHA:3102, very frequent); Richieri Costa-Pereira syndrome (OMIM:268305, 20/25)

Phenotype: Agenesis of mandibular central incisor
Agenesis of lower secondary incisor or lower primary incisor.
Identifier: HP:0006355
Synonyms: Failure of development of mandibular central incisor
Parent terms: is a Agenesis of central incisor; is a Agenesis of mandibular incisor
